Organism: Homo sapiens
Source: Harmonizome dataset PFOCR Pathway Figure Associations 2024
Set type: pathway
Association: protein-pathway associations extracted from figures in published literature
Measurement: association by literature curation

Genes (8):
CYP2C19 CYP2B6 CYP2D6 CYP3A4 HSD17B1 CYP2C9 CYP19A1 ESR2

Gene set: PMC2677552__F3
PharmGKB pathway diagrams (Pathway Figure Optical Character Recognition, )
Study: PMC2677552
Link: https://pfocr.wikipathways.org/figures/PMC2677552__F3.html
